Signature: Breast_Turner10_40genes_DownRegulated
Species: Homo sapiens
Database: GeneSigDB
Description: Supplementary Table 7b: Genes that were significantly downregulated when lost (Mann-Whitney U test adjusted p<0.05). Abbreviation: MWU  Mann–Whitney U-test.
Tissue: Breast
Study organism: Human
Platform: Custom cDNA Array
Source paper: PMID 20101236, SuppTable7b1

Genes (38):
ANAPC1, BCL6, C18ORF21, CAAP1, CAB39, CLTA, DCTN6, EPB41L4B, FBXO25, FXN, Genes, GTF2E2, IARS1, JOSD1, LRRC74A, LRRC8A, MED27, MRPL44, NCAPH2, NCK2, NETO1, PLAA, POLR1E, PRPF4, S1PR3,
SEMA4D, SF3A1, SFT2D3, SLC35F5, SNU13, TAF10, TEX10, TIMM10B, TPTE, TSN, UBE2R2, VCP, XRCC5
